FOXJ2 (forkhead box J2)
Homo sapiens, ChEA3 tissue library, liver

Content: genes co-expressed with the factor in samples of this tissue

Co-expressed genes (300):
CDYL, SPECC1, MTMR2, MECP2, RNF24, SENP1, SMCR8, BICD2, GNL3L, RPA1, LRP12, KIF3C, ADCY3, MYO10, WBP11, VCL, SLC10A3, RAB31, SF3A1, ELF4, PRPF8, ASAP1, ZBTB34, HK1, E2F3,
DCTN4, VPS39, PTP4A2, RASA3, CTCF, EIF4G2, MADD, WASF2, RAB6B, ARHGAP21, DPP8, TRAFD1, MKRN1, UBXN7, BNIP3L, PNMA1, UIMC1, WNK1, LARP1, C21orf58, ZNF317, PCYOX1L, MTPN, EPS15L1, KIAA0513,
SLMAP, SLC44A2, DCLRE1B, SNCA, POLR2A, ZBTB4, ATP7A, PTGS1, IGF1R, SSH1, STON1, RNF6, MFSD2B, TP53BP1, TLN1, ENDOD1, MAP4K5, SHOC2, DHX40, DAB2, MEIS3, NAP1L1, KIF2A, CHD3, HOXC6,
FAM24B, MBOAT2, NCOA3, PTPN12, OXTR, TRPC6, SHISAL1, RECQL, SBNO1, KCTD20, GNPDA2, VIT, CUX1, TRERF1, CORO1C, ORAI2, ITGB3, BRPF1, LCA5, HACD4, PDCL, APOBEC3C, MOB1B, ERC1, PFKM,
PLCD4, KIRREL1, ATP1A3, DNMT1, MCM6, OXCT1, ZNF594, SP2, CHRNA9, CDKN2D, OR2W3, MLLT3, OBSCN-AS1, TECPR2, BAZ2A, MAML1, DR1, HBQ1, SLC38A1, CAMSAP1, FOXK1, CMTM1, MBNL1, RAD21, MEIS3P1,
S100PBP, PRTFDC1, RTN2, DOK1, SLFN14, CYP2T1P, HUWE1, DNM1L, GATA1, GFI1B, ATL1, VPS8, DYNC1H1, PHF20, CFAP45, HPSE, PHTF2, CBL, JAM3, QRICH1, GATA2, DSTYK, KLHL18, AP2B1, ABL1,
KDM3B, CALCOCO1, RTL6, MITF, NT5M, CDR2L, RCC2, ATOSB, PANX1, NIBAN1, MTURN, RNF145, MSRB3, SMIM3, SH3TC2, EIF4G3, ZC3HAV1L, SLC6A6, CDKN2B, FAM13B, POLR2M, CAP1, PRMT2, RLIM, LIMS1,
RYR2, NCOR2, RCOR1, LDLRAD3, CBX6, INKA2, FGD1, NMNAT2, ANKRD52, XPNPEP1, SH3BGRL, CNOT6, RGS6, SNN, AHCTF1, AC093616.4, ACTN1, MACIR, BARD1, NEDD1, NUP188, BEND6, CEP135, ABC7-42404400C24.1, ARID2,
GP1BA, LOXL3, CCNT1, YWHAE, CTBP2, PGM2L1, GPD2, RAB33A, AC090094.1, USP32P3, VCF1, DNAH10OS, VANGL1, ITPR1, KIFAP3, CIZ1, SMIM5, ADAM17, SKAP2, RP11-434D2.9, PTPRN, GNAS, ZNF365, SH3PXD2B, CRACD,
PAFAH1B1, SNRNP200, STXBP1, GPR156, TNFAIP8, CDK19, AKAP10, PRKAR2B, ARMC8, ARHGEF9, ANKRD33B, JAK2, PRDM4, NFE2, RBM18, ZER1, EP300, CETN4P, ABCC4, TMC1, NCAPD2, WAC, ITGA2B, PWWP2A, RABGAP1,
AP2M1, C6orf62, RBBP4, PABIR2, M6PR, ARL8B, SMOX, GTF3C4, C2orf66, P2RX1, DCK, KPNB1, CCDC77, BAG5, BICD1, CLK3P2, WDR26, MARK3, CHD8, ARHGAP6, GRAP2, EMSY, CATSPER1, TULP3, UBE2O,
PCNT, MBD5, MOB1A, FLNA, RAB10, KCTD10, OSBP2, PRRC2B, RP11-382A20.3, USP33, RC3H2, MSANTD3-TMEFF1, TAGLN2P1, ARMCX6, PF4V1, NSD1, NEXN, AC112198.1, HIPK1, MTHFD2, MIGA2, LDAF1, UBASH3B, GP6, ARF3
